Organism: Homo sapiens
Source: TFLink, small- and large-scale evidence (part 2 of 4)

Targets, continued:
EFHD2, EFL1, EFNA1, EFNA2, EFNA3, EFNA4, EFNA5, EFNB1, EFNB2, EFNB3, EFR3A, EFR3B, EFTUD2, EGFL7, EGFR, EGLN1, EGLN2, EGLN3, EGR1, EGR2, EGR3, EGR4, EHBP1, EHBP1L1, EHD1,
EHD2, EHD3, EHD4, EHHADH, EHMT1, EHMT2, EI24, EID1, EID2, EID2B, EID3, EIF1, EIF1AD, EIF1AX, EIF1AY, EIF1B, EIF2A, EIF2AK1, EIF2AK2, EIF2AK3, EIF2AK4, EIF2B1, EIF2B2, EIF2B3, EIF2B4,
EIF2B5, EIF2D, EIF2S1, EIF2S2, EIF2S3, EIF3A, EIF3B, EIF3D, EIF3E, EIF3F, EIF3G, EIF3H, EIF3J, EIF3K, EIF3L, EIF3M, EIF4A1, EIF4A2, EIF4A3, EIF4B, EIF4E, EIF4E1B, EIF4E2, EIF4EBP1, EIF4EBP2,
EIF4EBP3, EIF4ENIF1, EIF4G1, EIF4G2, EIF4G3, EIF4H, EIF5, EIF5A, EIF5A2, EIF5B, EIF6, EIPR1, ELAC1, ELAC2, ELAPOR1, ELAPOR2, ELAVL1, ELAVL2, ELAVL3, ELF1, ELF2, ELF3, ELF4, ELFN2, ELK1,
ELK3, ELK4, ELL, ELL2, ELL3, ELMO1, ELMO2, ELMOD1, ELMOD2, ELMOD3, ELOA, ELOB, ELOC, ELOF1, ELOVL1, ELOVL2, ELOVL3, ELOVL4, ELOVL5, ELOVL6, ELOVL7, ELP1, ELP2, ELP3, ELP4,
ELP5, ELP6, EMB, EMC1, EMC10, EMC2, EMC3, EMC4, EMC6, EMC7, EMC8, EMC9, EMD, EME1, EME2, EMG1, EMID1, EMILIN2, EML1, EML2, EML3, EML4, EML5, EML6, EMP2,
EMP3, EMSY, EMX1, EN1, EN2, ENAH, ENC1, ENDOD1, ENDOG, ENDOU, ENDOV, ENGASE, ENHO, ENKD1, ENKUR, ENO1, ENO2, ENO3, ENO4, ENOPH1, ENOSF1, ENOX1, ENOX2, ENPP1, ENPP3,
ENPP4, ENPP5, ENSA, ENTPD2, ENTPD3, ENTPD4, ENTPD5, ENTPD6, ENTPD7, ENTPD8, ENTR1, ENTREP1, ENTREP3, ENY2, EOGT, EOLA1, EOLA2, EOMES, EP300, EP400, EP400P1, EPAS1, EPB41, EPB41L1, EPB41L2,
EPB41L4A, EPB41L4B, EPB41L5, EPC1, EPC2, EPCAM, EPDR1, EPG5, EPGN, EPHA1, EPHA10, EPHA2, EPHA4, EPHA5, EPHA6, EPHA7, EPHA8, EPHB2, EPHB3, EPHB4, EPHB6, EPHX1, EPHX2, EPHX4, EPM2A,
EPM2AIP1, EPN1, EPN2, EPN3, EPOP, EPOR, EPPK1, EPRS1, EPS15, EPS15L1, EPS8, EPS8L1, EPS8L2, ERAL1, ERAP1, ERBB2, ERBB4, ERBIN, ERC1, ERC2, ERCC1, ERCC2, ERCC3, ERCC4, ERCC5,
ERCC6, ERCC6L, ERCC6L2, ERCC8, ERF, ERFE, ERFL, ERG28, ERGIC1, ERGIC2, ERGIC3, ERI1, ERI2, ERI3, ERICH1, ERICH5, ERICH6, ERICH6B, ERLEC1, ERLIN1, ERLIN2, ERMAP, ERMARD, ERMP1, ERN1,
ERO1A, ERO1B, ERP29, ERP44, ERRFI1, ERV3-1, ERVFRD-1, ERVK3-1, ERVMER34-1, ESAM, ESCO1, ESCO2, ESD, ESF1, ESPL1, ESPN, ESR1, ESR2, ESRP1, ESRP2, ESRRA, ESRRB, ESRRG, ESS2, ESX1,
ESYT1, ESYT2, ESYT3, ETAA1, ETF1, ETFA, ETFB, ETFBKMT, ETFDH, ETFRF1, ETHE1, ETNK1, ETNK2, ETNPPL, ETS1, ETS2, ETV1, ETV2, ETV3, ETV4, ETV5, ETV6, ETV7, EVA1A, EVA1C,
EVC, EVC2, EVI5, EVI5L, EVL, EVPL, EVPLL, EWSR1, EXD1, EXD2, EXD3, EXO1, EXO5, EXOC1, EXOC2, EXOC3, EXOC3L1, EXOC3L2, EXOC3L4, EXOC4, EXOC5, EXOC6, EXOC6B, EXOC7, EXOC8,
EXOG, EXOSC1, EXOSC10, EXOSC2, EXOSC3, EXOSC4, EXOSC5, EXOSC6, EXOSC7, EXOSC8, EXOSC9, EXPH5, EXT1, EXT2, EXTL2, EXTL3, EYA1, EYA2, EYA3, EYA4, EZH1, EZH2, EZR, F11R, F12,
F2, F2R, F2RL1, F2RL3, F3, F8, FA2H, FAABTP, FAAH, FAAP100, FAAP20, FAAP24, FABP5, FADD, FADS1, FADS2, FADS3, FADS6, FAF1, FAF2, FAHD1, FAHD2A, FAHD2B, FAIM, FAIM2,
FAM107B, FAM110A, FAM110B, FAM110C, FAM111A, FAM111B, FAM114A1, FAM114A2, FAM117A, FAM117B, FAM120A, FAM120AOS, FAM120B, FAM120C, FAM124A, FAM131A, FAM131C, FAM133A, FAM133B, FAM135A, FAM13A, FAM13B, FAM13C, FAM149A, FAM149B1,
FAM151B, FAM156A, FAM161A, FAM161B, FAM162A, FAM167A, FAM168A, FAM168B, FAM169A, FAM171A1, FAM171A2, FAM171B, FAM174A, FAM174B, FAM174C, FAM177A1, FAM178B, FAM181B, FAM182B, FAM184A, FAM185A, FAM186A, FAM186B, FAM187A, FAM193A,
FAM193B, FAM199X, FAM20B, FAM20C, FAM216A, FAM217B, FAM218A, FAM219A, FAM219B, FAM220A, FAM221A, FAM221B, FAM222A, FAM222B, FAM227A, FAM227B, FAM228B, FAM229B, FAM234A, FAM234B, FAM241A, FAM241B, FAM24B, FAM32A, FAM3A,
FAM3B, FAM3C, FAM3D, FAM43A, FAM43B, FAM47E, FAM50A, FAM50B, FAM53A, FAM53B, FAM53C, FAM76A, FAM76B, FAM78A, FAM81A, FAM86B1, FAM86B2, FAM86C1P, FAM89A, FAM89B, FAM8A1, FAM91A1, FAM9A, FAM9B, FAM9C,
FAN1, FANCA, FANCB, FANCC, FANCD2, FANCE, FANCG, FANCI, FANCL, FANCM, FANK1, FAR1, FAR2, FARP1, FARP2, FARS2, FARSA, FARSB, FAS, FASN, FASTK, FASTKD1, FASTKD2, FASTKD3, FASTKD4,
FASTKD5, FAT1, FAT2, FAT4, FAU, FAXC, FAXDC2, FBF1, FBH1, FBL, FBLIM1, FBLN2, FBLN7, FBN2, FBN3, FBRS, FBRSL1, FBXL12, FBXL13, FBXL14, FBXL15, FBXL16, FBXL17, FBXL18, FBXL19,
FBXL2, FBXL20, FBXL3, FBXL4, FBXL5, FBXL6, FBXL7, FBXL8, FBXL9P, FBXO10, FBXO11, FBXO15, FBXO17, FBXO2, FBXO21, FBXO22, FBXO24, FBXO25, FBXO27, FBXO3, FBXO30, FBXO31, FBXO32, FBXO33, FBXO34,
FBXO36, FBXO38, FBXO39, FBXO4, FBXO41, FBXO42, FBXO43, FBXO44, FBXO45, FBXO46, FBXO47, FBXO48, FBXO5, FBXO6, FBXO7, FBXO8, FBXO9, FBXW11, FBXW2, FBXW4, FBXW5, FBXW7, FBXW8, FBXW9, FCF1,
FCGR2A, FCGR3A, FCHO1, FCHO2, FCHSD1, FCHSD2, FCRL6, FCRLA, FCSK, FDFT1, FDPS, FDX1, FDX2, FDXACB1, FDXR, FECH, FEM1A, FEM1B, FEM1C, FEN1, FER, FERMT1, FERMT2, FERMT3, FERRY3,
FEV, FEZ1, FEZ2, FEZF1, FFAR2, FFAR4, FGD3, FGD4, FGD5, FGD6, FGF1, FGF11, FGF12, FGF13, FGF17, FGF18, FGF19, FGF2, FGF20, FGF21, FGF22, FGF5, FGF7, FGF8, FGF9,
FGFR1, FGFR1OP2, FGFR2, FGFR3, FGFR4, FGFRL1, FGGY, FGL2, FGR, FH, FHAD1, FHDC1, FHIP1A, FHIP1B, FHIP2A, FHIP2B, FHIT, FHL1, FHL2, FHL3, FHOD1, FHOD3, FIBCD1, FIBP, FICD,
FIG4, FIGN, FIGNL1, FILIP1L, FIMP1, FIP1L1, FIRRM, FIS1, FITM2, FIZ1, FJX1, FKBP10, FKBP11, FKBP14, FKBP15, FKBP1A, FKBP1B, FKBP2, FKBP3, FKBP4, FKBP5, FKBP7, FKBP8, FKBP9, FKBPL,
FKRP, FKTN, FLAD1, FLCN, FLI1, FLII, FLNA, FLNB, FLNC, FLOT1, FLOT2, FLRT2, FLRT3, FLT3, FLT3LG, FLT4, FLVCR1, FLVCR2, FLYWCH1, FLYWCH2, FMC1, FMN1, FMN2, FMNL2, FMNL3,
FMO5, FMR1, FN1, FN3K, FN3KRP, FNBP1, FNBP1L, FNBP4, FNDC11, FNDC3A, FNDC4, FNDC8, FNIP1, FNIP2, FNTA, FNTB, FOLR3, FOS, FOSB, FOSL1, FOSL2, FOXA1, FOXA2, FOXA3, FOXC1,
FOXC2, FOXD1, FOXD3, FOXF1, FOXF2, FOXG1, FOXH1, FOXI3, FOXJ1, FOXJ2, FOXJ3, FOXK1, FOXK2, FOXL1, FOXL2, FOXL2NB, FOXM1, FOXN2, FOXN3, FOXN4, FOXO1, FOXO3, FOXO4, FOXO6, FOXP1,
FOXP2, FOXP4, FOXQ1, FOXRED1, FOXRED2, FOXS1, FPGS, FPGT, FRA10AC1, FRAT1, FRAT2, FREM1, FREM2, FRG1, FRMD3, FRMD4B, FRMD5, FRMD6, FRMD8, FRMPD1, FRMPD2, FRMPD4, FRRS1L, FRS3, FRY,
FRYL, FSAF1, FSBP, FSCN1, FSD1, FSD1L, FSIP1, FSIP2, FST, FSTL3, FSTL4, FSTL5, FTCD, FTCDNL1, FTH1, FTL, FTO, FTSJ1, FTSJ3, FUBP1, FUBP3, FUCA1, FUCA2, FUNDC1, FUNDC2,
FUOM, FURIN, FUS, FUT1, FUT4, FUT5, FUT8, FUZ, FXN, FXR1, FXR2, FXYD1, FXYD2, FXYD3, FXYD4, FXYD5, FXYD7, FYCO1, FYN, FYRD1, FYTTD1, FZD1, FZD10, FZD2, FZD3,
FZD4, FZD5, FZD6, FZD7, FZD8, FZD9, FZR1, G0S2, G2E3, G3BP1, G3BP2, G6PC3, G6PD, GAA, GAB1, GAB2, GAB3, GABARAP, GABARAPL1, GABARAPL2, GABBR2, GABPA, GABPB1, GABPB2, GABRA6,
GABRB1, GABRB2, GABRB3, GABRD, GABRE, GABRQ, GAD1, GADD45A, GADD45B, GADD45G, GADD45GIP1, GADL1, GAGE10, GAK, GAL, GALC, GALE, GALK1, GALK2, GALM, GALNS, GALNT1, GALNT10, GALNT11, GALNT12,
GALNT13, GALNT14, GALNT16, GALNT17, GALNT18, GALNT2, GALNT3, GALNT4, GALNT7, GALNT8, GALNTL5, GALR2, GALT, GAMT, GAN, GANAB, GANC, GAPDH, GAPDHS, GAPVD1, GAR1, GAREM1, GAREM2, GARIN5A, GARNL3,
GARRE1, GARS1, GART, GAS1, GAS2, GAS2L1, GAS2L3, GAS6, GAS7, GASK1A, GASK1B, GATA2, GATA3, GATA4, GATA5, GATA6, GATAD1, GATAD2A, GATAD2B, GATB, GATC, GATD1, GATD3, GATD3B, GATM,
GBA1, GBA2, GBE1, GBF1, GBGT1, GBX1, GBX2, GCA, GCAT, GCC1, GCC2, GCDH, GCFC2, GCGR, GCH1, GCHFR, GCK, GCKR, GCLC, GCLM, GCN1, GCNT1, GCNT3, GCSAM, GCSAML,
GCSH, GDAP1, GDAP2, GDE1, GDF1, GDF15, GDF5, GDF6, GDF9, GDI1, GDI2, GDNF, GDPD1, GDPD3, GDPD5, GDPGP1, GEM, GEMIN2, GEMIN4, GEMIN5, GEMIN6, GEMIN7, GEMIN8, GEN1, GET1,
GET3, GET4, GFAP, GFER, GFI1, GFI1B, GFM1, GFOD1, GFOD2, GFPT1, GFPT2, GFUS, GFY, GGA1, GGA2, GGA3, GGACT, GGCT, GGCX, GGH, GGN, GGNBP2, GGPS1, GGT1, GGT7,
GHDC, GHITM, GHR, GHRHR, GID4, GID8, GIGYF1, GIGYF2, GIMAP5, GIN1, GINM1, GINS1, GINS2, GINS3, GINS4, GIPC1, GIPC2, GIPR, GIT1, GIT2, GJA3, GJB1, GJB2, GJB3, GJB5,
GJB6, GJC1, GJC3, GK, GK2, GK5, GLA, GLB1, GLB1L, GLB1L2, GLB1L3, GLCCI1, GLCE, GLDC, GLE1, GLG1, GLI2, GLI3, GLI4, GLIPR1, GLIPR1L2, GLIPR2, GLIS1, GLIS2, GLMN,
GLMP, GLO1, GLOD4, GLOD5, GLP2R, GLRA2, GLRA3, GLRB, GLRX, GLRX2, GLRX3, GLRX5, GLS, GLS2, GLT8D1, GLT8D2, GLTP, GLUD1, GLUL, GLYATL1, GLYATL2, GLYCTK, GLYR1, GM2A, GMCL1,
GMDS, GMEB1, GMEB2, GMFB, GMFG, GMIP, GMNN, GMPPA, GMPPB, GMPR, GMPR2, GMPS, GNA11, GNA12, GNA13, GNA14, GNA15, GNAI1, GNAI2, GNAI3, GNAL, GNAO1, GNAQ, GNAS, GNAT2,
GNAZ, GNB1, GNB1L, GNB2, GNB4, GNB5, GNE, GNG10, GNG12, GNG2, GNG3, GNG4, GNG5, GNG7, GNGT1, GNGT2, GNL1, GNL2, GNL3, GNL3L, GNMT, GNPAT, GNPDA1, GNPDA2, GNPNAT1,
GNPTAB, GNPTG, GNS, GOLGA1, GOLGA2, GOLGA3, GOLGA4, GOLGA5, GOLGA6L2, GOLGA6L7, GOLGA7, GOLGA7B, GOLGA8A, GOLGA8B, GOLGB1, GOLIM4, GOLM1, GOLM2, GOLPH3, GOLPH3L, GOLT1A, GOLT1B, GON4L, GON7, GOPC,
GORAB, GORASP2, GOSR1, GOSR2, GOT1, GOT2, GP1BB, GP6, GPA33, GPAA1, GPALPP1, GPAM, GPANK1, GPAT3, GPAT4, GPATCH1, GPATCH11, GPATCH4, GPATCH8, GPBAR1, GPBP1, GPBP1L1, GPC1, GPC2, GPC3,
GPC4, GPC5, GPC6, GPCPD1, GPD1, GPD1L, GPD2, GPHN, GPHRA, GPHRB, GPI, GPKOW, GPLD1, GPM6A, GPM6B, GPN1, GPN2, GPN3, GPR101, GPR107, GPR108, GPR12, GPR137, GPR137B, GPR137C,
GPR143, GPR146, GPR148, GPR15, GPR153, GPR155, GPR156, GPR157, GPR158, GPR160, GPR176, GPR180, GPR19, GPR20, GPR21, GPR27, GPR3, GPR35, GPR37, GPR39, GPR42, GPR63, GPR68, GPR75, GPR78,
GPR85, GPRASP1, GPRASP2, GPRC5A, GPRC5B, GPRC5C, GPRIN1, GPRIN2, GPS1, GPS2, GPSM1, GPSM2, GPSM3, GPT, GPT2, GPX1, GPX3, GPX4, GPX5, GPX7, GRAMD1A, GRAMD1B, GRAMD1C, GRAMD2A, GRAMD2B,
GRAMD4, GRB10, GRB2, GRB7, GREB1, GREB1L, GRHL1, GRHL2, GRHL3, GRHPR, GRIA2, GRIA3, GRID2, GRID2IP, GRIK1, GRIK3, GRIK4, GRIK5, GRIN1, GRIN2A, GRIN2B, GRIN2C, GRIN3B, GRINA, GRIP1,
GRIPAP1, GRK1, GRK2, GRK3, GRK4, GRK5, GRK6, GRM4, GRM7, GRM8, GRN, GRP, GRPEL1, GRPEL2, GRSF1, GRWD1, GSAP, GSDMA, GSDMD, GSDME, GSE1, GSK3A, GSK3B, GSKIP, GSN,
GSPT1, GSR, GSS, GSTA3, GSTA4, GSTCD, GSTK1, GSTM2, GSTM3, GSTM4, GSTO1, GSTO2, GSTP1, GSTZ1, GSX1, GTF2A1, GTF2A1L, GTF2A2, GTF2B, GTF2E1, GTF2E2, GTF2F1, GTF2F2, GTF2H1, GTF2H2C,
GTF2H3, GTF2H4, GTF2H5, GTF2I, GTF2IRD1, GTF3A, GTF3C1, GTF3C2, GTF3C3, GTF3C4, GTF3C5, GTF3C6, GTPBP1, GTPBP10, GTPBP2, GTPBP3, GTPBP4, GTPBP6, GTPBP8, GTSE1, GTSF1, GTSF1L, GUCA2A, GUCD1, GUCY1A2,
GUF1, GUK1, GULP1, GUSB, GVQW3, GXYLT1, GXYLT2, GYG1, GYPC, GYS1, GZF1, GZMM, H1-0, H1-1, H1-10, H1-2, H1-3, H1-4, H1-5, H2AC11, H2AC12, H2AC14, H2AC18, H2AC20, H2AC21,
H2AC25, H2AC4, H2AC6, H2AC7, H2AJ, H2AX, H2AZ1, H2AZ2, H2BC11, H2BC12, H2BC13, H2BC14, H2BC15, H2BC17, H2BC18, H2BC21, H2BC26, H2BC3, H2BC4, H2BC5, H2BC9, H3-3A, H3C1, H3C15, H4C1,
H6PD, HABP4, HACD1, HACD2, HACD3, HACE1, HACL1, HACL2, HADH, HADHA, HADHB, HAGH, HAGHL, HAMP, HAND1, HAND2, HAP1, HAPLN1, HAPLN2, HAPLN3, HAPSTR1, HARBI1, HARS1, HARS2, HAS1,
HAS3, HASPIN, HAT1, HAUS1, HAUS2, HAUS3, HAUS4, HAUS5, HAUS6, HAUS7, HAUS8, HAVCR2, HAX1, HBEGF, HBP1, HBQ1, HBS1L, HCCS, HCFC1, HCFC1R1, HCFC2, HCN2, HCN3, HCRTR1, HCST,
HDAC1, HDAC10, HDAC11, HDAC2, HDAC3, HDAC4, HDAC5, HDAC6, HDAC7, HDAC9, HDDC3, HDGF, HDGFL2, HDGFL3, HDHD2, HDHD3, HDHD5, HDIP1, HDLBP, HDX, HEATR1, HEATR3, HEATR4, HEATR5A, HEATR5B,
HEATR6, HEBP1, HEBP2, HECA, HECTD1, HECTD2, HECTD3, HECTD4, HECW2, HEG1, HELB, HELLS, HELQ, HELZ, HELZ2, HEMK1, HEMK2, HENMT1, HEPH, HEPHL1, HERC1, HERC3, HERC4, HERC5, HERC6,
HERPUD1, HERPUD2, HES1, HES2, HES3, HES4, HES6, HES7, HESX1, HEXA, HEXB, HEXD, HEXIM1, HEXIM2, HEY1, HEY2, HEYL, HFE, HFM1, HGFAC, HGH1, HGS, HGSNAT, HHAT, HHEX,
HIBADH, HIBCH, HIC1, HID1, HIF1A, HIF3A, HIGD1A, HIGD2A, HIGD2B, HIKESHI, HILPDA, HINFP, HINT1, HINT2, HINT3, HIP1, HIPK1, HIPK2, HIPK3, HIRA, HIRIP3, HIVEP1, HIVEP2, HIVEP3, HJURP,
HJV, HK1, HK2, HLA-A, HLA-B, HLA-C, HLA-DMA, HLA-DMB, HLA-F, HLCS, HLF, HLTF, HLX, HM13, HMBOX1, HMBS, HMCES, HMCN2, HMG20A, HMG20B, HMGA1, HMGA2, HMGB1, HMGB2, HMGB3,
HMGCL, HMGCLL1, HMGCR, HMGCS1, HMGCS2, HMGN1, HMGN2, HMGN3, HMGN4, HMGN5, HMGXB3, HMGXB4, HMMR, HMOX1, HMOX2, HMSD, HMX1, HMX3, HNF1B, HNF4G, HNRNPA0, HNRNPA1, HNRNPA2B1, HNRNPA3, HNRNPAB,
HNRNPC, HNRNPD, HNRNPDL, HNRNPF, HNRNPH1, HNRNPH2, HNRNPH3, HNRNPK, HNRNPL, HNRNPLL, HNRNPM, HNRNPR, HNRNPU, HNRNPUL1, HNRNPUL2, HNRNPUL2-BSCL2, HOATZ, HOGA1, HOMER1, HOMER2, HOMER3, HOMEZ, HOOK1, HOOK2, HOOK3,
HOPX, HOXA1, HOXA10, HOXA13, HOXA2, HOXA4, HOXA5, HOXA6, HOXA7, HOXB2, HOXB3, HOXB4, HOXB5, HOXB6, HOXB9, HOXC10, HOXC11, HOXC12, HOXC13, HOXC9, HOXD1, HOXD10, HOXD11, HOXD12, HP1BP3,
HPCA, HPCAL1, HPCAL4, HPF1, HPGD, HPN, HPRT1, HPS1, HPS3, HPS4, HPS5, HPS6, HPSE, HR, HRAS, HRC, HRCT1, HRG, HRH1, HRH2, HRH3, HRK, HROB, HS1BP3, HS2ST1,
HS3ST1, HS3ST2, HS3ST3A1, HS3ST3B1, HS3ST5, HS6ST1, HS6ST3, HSBP1, HSBP1L1, HSCB, HSD11B1L, HSD11B2, HSD17B1, HSD17B10, HSD17B11, HSD17B12, HSD17B2, HSD17B4, HSD17B6, HSD17B7, HSD17B8, HSD3B7, HSDL1, HSDL2, HSF1,
HSF2, HSF2BP, HSF4, HSP90AA1, HSP90AB1, HSP90B1, HSPA12A, HSPA12B, HSPA13, HSPA14, HSPA1A, HSPA1B, HSPA1L, HSPA2, HSPA4, HSPA4L, HSPA5, HSPA6, HSPA8, HSPA9, HSPB1, HSPB2, HSPB2-C11orf52, HSPB6, HSPB8,
HSPB9, HSPBAP1, HSPBP1, HSPD1, HSPE1, HSPE1-MOB4, HSPG2, HSPH1, HTATIP2, HTATSF1, HTD2, HTR3A, HTR5A, HTR6, HTR7, HTRA1, HTRA2, HTT, HUNK, HUS1, HUWE1, HVCN1, HYAL1, HYAL2, HYAL3,
HYCC1, HYCC2, HYDIN, HYKK, HYLS1, HYOU1, HYPK, IAH1, IARS1, IARS2, IBA57, IBTK, ICA1, ICA1L, ICAM1, ICAM2, ICAM3, ICAM4, ICAM5, ICE1, ICE2, ICMT, ID1, ID2, ID3,
ID4, IDE, IDH1, IDH2, IDH3A, IDH3B, IDH3G, IDI1, IDNK, IDS, IDUA, IER2, IER3, IER3IP1, IER5, IER5L, IFFO1, IFFO2, IFI16, IFI27, IFI27L1, IFI27L2, IFI30, IFI6, IFIH1,
IFIT5, IFITM10, IFITM3, IFNAR1, IFNAR2, IFNGR1, IFNGR2, IFNL1, IFRD1, IFRD2, IFT122, IFT140, IFT172, IFT20, IFT22, IFT25, IFT27, IFT38, IFT43, IFT46, IFT52, IFT54, IFT56, IFT57, IFT70A,
IFT70B, IFT74, IFT80, IFT81, IFT88, IFTAP, IGDCC3, IGF1, IGF1R, IGF2BP1, IGF2BP2, IGF2BP3, IGF2R, IGFALS, IGFBP1, IGFBP3, IGFBP4, IGFBP6, IGFBP7, IGFBPL1, IGFL4, IGFLR1, IGFN1, IGHMBP2, IGKV3-20,
IGLV1-51, IGLV3-10, IGLV3-12, IGLV6-57, IGLV7-43, IGLV9-49, IGSF1, IGSF11, IGSF3, IGSF8, IGSF9, IGSF9B, IK, IKBIP, IKBKB, IKBKE, IKBKG, IKZF1, IKZF2, IKZF3, IKZF4, IKZF5, IL10RA, IL10RB, IL11,
IL12A, IL12B, IL12RB1, IL13RA1, IL15, IL15RA, IL17D, IL17RA, IL17RB, IL17RC, IL17RD, IL17RE, IL18, IL18BP, IL18R1, IL1R1, IL1RAP, IL1RN, IL20RA, IL20RB, IL21R, IL23A, IL40, IL4I1, IL4R,
IL5, IL5RA, IL6, IL6R, IL6ST, IL7, IL9R, ILDR1, ILDR2, ILF3, ILK, ILKAP, ILRUN, IMMP1L, IMMP2L, IMMT, IMP3, IMP4, IMPA1, IMPA2, IMPACT, IMPDH1, IMPDH2, INA, INAFM1,
INAFM2, INAVA, INCA1, INCENP, INF2, ING1, ING2, ING3, ING4, ING5, INHA, INHBA, INHBB, INHBE, INIP, INKA1, INKA2, INO80, INO80B, INO80B-WBP1, INO80C, INO80E, INPP1, INPP4A, INPP4B,
INPP5A, INPP5B, INPP5E, INPP5F, INPP5J, INPP5K, INPPL1, INSIG1, INSIG2, INSM2, INSR, INSRR, INSYN1, INSYN2A, INTS1, INTS10, INTS11, INTS12, INTS13, INTS14, INTS15, INTS2, INTS3, INTS4, INTS5,
INTS6, INTS6L, INTS7, INTS8, INTS9, INTU, INVS, IP6K1, IP6K2, IPMK, IPO11, IPO13, IPO4, IPO5, IPO7, IPO8, IPO9, IPPK, IQANK1, IQCB1, IQCC, IQCE, IQCH, IQCK, IQCN,
IQGAP1, IQGAP2, IQGAP3, IQSEC1, IQSEC2, IQUB, IRAG1, IRAK1, IRAK1BP1, IRAK2, IRAK4, IREB2, IRF1, IRF2, IRF2BP1, IRF2BP2, IRF2BPL, IRF3, IRF5, IRF6, IRF7, IRF8, IRGQ, IRS1, IRS2,
IRS4, IRX1, IRX2, IRX2-DT, IRX3, IRX4, IRX5, IRX6, ISCA1, ISCA2, ISCU, ISG15, ISG20, ISG20L2, ISL1, ISL2, ISLR2, ISM1, ISM2, ISOC1, ISOC2, IST1, ISY1, ISYNA1, ITCH,
ITFG1, ITFG2, ITGA1, ITGA11, ITGA2, ITGA2B, ITGA3, ITGA4, ITGA6, ITGA7, ITGA9, ITGAE, ITGAV, ITGAX, ITGB1, ITGB1BP1, ITGB2, ITGB3, ITGB3BP, ITGB4, ITGB5, ITGB8, ITIH4, ITK, ITM2B,
ITM2C, ITPK1, ITPKA, ITPKC, ITPR1, ITPR2, ITPR3, ITPRID2, ITPRIP, ITPRIPL2, ITSN1, ITSN2, IVD, IVL, IVNS1ABP, IWS1, IZUMO1, IZUMO4, JADE1, JADE2, JADE3, JAG1, JAG2, JAGN1, JAK1,
JAK2, JAK3, JAKMIP1, JAM3, JARID2, JAZF1, JCAD, JDP2, JKAMP, JMJD1C, JMJD4, JMJD6, JMJD7, JMJD8, JMY, JOSD1, JOSD2, JPH1, JPT2, JRK, JRKL, JSRP1, JTB, JUN, JUNB,
JUND, JUP, KANK1, KANK2, KANK3, KANK4, KANSL1, KANSL1L, KANSL2, KANSL3, KANTR, KARS1, KASH5, KAT14, KAT2A, KAT5, KAT6A, KAT6B, KAT7, KAT8, KATNA1, KATNAL1, KATNAL2, KATNB1, KATNBL1,
KATNIP, KAZALD1, KAZN, KBTBD11, KBTBD12, KBTBD2, KBTBD3, KBTBD4, KBTBD6, KBTBD7, KBTBD8, KCMF1, KCNA6, KCNA7, KCNAB1, KCNAB2, KCNAB3, KCNB1, KCNB2, KCNC1, KCNC3, KCNC4, KCND2, KCND3, KCNE5,
KCNF1, KCNG1, KCNG3, KCNH1, KCNH2, KCNH3, KCNH4, KCNH5, KCNH6, KCNH7, KCNH8, KCNIP2, KCNIP3, KCNJ11, KCNJ12, KCNJ15, KCNJ2, KCNJ5, KCNJ6, KCNK1, KCNK12, KCNK13, KCNK15, KCNK3, KCNK5,
KCNK6, KCNK9, KCNMA1, KCNMB4, KCNN1, KCNN2, KCNN3, KCNN4, KCNQ1, KCNQ2, KCNQ4, KCNQ5, KCNS2, KCNS3, KCNT1, KCNV1, KCTD1, KCTD10, KCTD11, KCTD12, KCTD13, KCTD14, KCTD15, KCTD16, KCTD17,
KCTD18, KCTD19, KCTD2, KCTD20, KCTD21, KCTD3, KCTD4, KCTD5, KCTD6, KCTD7, KCTD8, KCTD9, KDELR1, KDELR2, KDELR3, KDF1, KDM1A, KDM1B, KDM2A, KDM2B, KDM3A, KDM3B, KDM4A, KDM4B, KDM4C,
KDM4D, KDM5A, KDM5B, KDM5C, KDM5D, KDM6A, KDM6B, KDM7A, KDM8, KDR, KDSR, KEAP1, KGD4, KHDC4, KHDRBS1, KHDRBS3, KHK, KHNYN, KHSRP, KIAA0040, KIAA0232, KIAA0319, KIAA0319L, KIAA0513, KIAA0586,
KIAA0753, KIAA0825, KIAA0930, KIAA1143, KIAA1191, KIAA1217, KIAA1328, KIAA1549, KIAA1549L, KIAA1586, KIAA1671, KIAA1958, KIAA2013, KICS2, KIDINS220, KIF11, KIF12, KIF13A, KIF13B, KIF14, KIF15, KIF16B, KIF17, KIF18A, KIF18B,
KIF1A, KIF1B, KIF1C, KIF20A, KIF20B, KIF21A, KIF21B, KIF22, KIF23, KIF26A, KIF26B, KIF27, KIF2A, KIF2C, KIF3A, KIF3C, KIF4A, KIF4B, KIF5A, KIF5B, KIF5C, KIF6, KIF7, KIF9, KIFAP3,
KIFBP, KIFC1, KIFC2, KIFC3, KIN, KIRREL1, KIRREL2, KIRREL3, KISS1R, KIT, KITLG, KIZ, KLC1, KLC2, KLC3, KLC4, KLF10, KLF11, KLF13, KLF15, KLF16, KLF2, KLF3, KLF4, KLF5,
KLF6, KLF7, KLHDC1, KLHDC10, KLHDC2, KLHDC3, KLHDC4, KLHDC7A, KLHDC8B, KLHL11, KLHL12, KLHL13, KLHL17, KLHL18, KLHL2, KLHL20, KLHL21, KLHL22, KLHL23, KLHL24, KLHL25, KLHL26, KLHL27, KLHL28, KLHL29,
KLHL31, KLHL32, KLHL35, KLHL36, KLHL38, KLHL42, KLHL5, KLHL6, KLHL7, KLHL8, KLHL9, KLK10, KLK13, KLK2, KLK4, KLK6, KLK8, KLLN, KLRG1, KLRG2, KLRK1, KMT2A, KMT2B, KMT2C, KMT2D,
KMT2E, KMT5A, KMT5B, KMT5C, KNDC1, KNL1, KNOP1, KNTC1, KPNA1, KPNA2, KPNA3, KPNA4, KPNA5, KPNA6, KPNA7, KPNB1, KPTN, KRABD2, KRABD3, KRABD4, KRABD5, KRAS, KRCC1, KREMEN1, KREMEN2,
KRI1, KRIT1, KRR1, KRT10-AS1, KRT14, KRT15, KRT17, KRT18, KRT19, KRT3, KRT36, KRT5, KRT7, KRT79, KRT8, KRT80, KRTAP10-4, KRTAP10-5, KRTAP10-6, KRTAP2-3, KRTAP2-4, KRTAP4-6, KRTCAP2, KRTCAP3, KSR1,
KSR2, KTI12, KTN1, KXD1, KY, KYAT1, KYAT3, KYNU, L1CAM, L2HGDH, L3HYPDH, L3MBTL1, L3MBTL2, L3MBTL3, L3MBTL4, LACTB, LACTB2, LACTBL1, LAD1, LAGE3, LAMA1, LAMA3, LAMA5, LAMB1, LAMB2,
LAMB3, LAMC1, LAMC2, LAMC3, LAMP1, LAMP2, LAMP3, LAMTOR1, LAMTOR2, LAMTOR3, LAMTOR4, LAMTOR5, LANCL1, LANCL2, LANCL3, LAP3, LAPTM4A, LAPTM4B, LAPTM5, LARGE1, LARGE2, LARP1, LARP1B, LARP4B, LARP6,
LARP7, LARS1, LARS2, LAS1L, LASP1, LAT2, LATS1, LATS2, LAYN, LBH, LBHD1, LBR, LBX1, LBX2, LCA5, LCA5L, LCE3A, LCE3D, LCE3E, LCK, LCLAT1, LCMT1, LCMT2, LCN10, LCN2,
LCOR, LCORL, LCP1, LDAF1, LDAH, LDB1, LDHA, LDHAL6A, LDHAL6B, LDHB, LDHC, LDHD, LDLR, LDLRAD3, LDLRAD4, LDLRAP1, LDOC1, LEAP2, LEF1, LEKR1, LEMD1, LEMD2, LEMD3, LENG1, LENG8,
LEO1, LEPR, LEPROT, LEPROTL1, LETM1, LETMD1, LFNG, LGALS1, LGALS12, LGALS2, LGALS3, LGALS8, LGALSL, LGI2, LGI3, LGMN, LGR4, LGR6, LHB, LHCGR, LHFPL1, LHFPL2, LHFPL5, LHFPL6, LHPP,
LHX1, LHX2, LHX4, LHX6, LHX9, LIAS, LIAT1, LIFR, LIG1, LIG3, LIG4, LIM2, LIMA1, LIMCH1, LIMD1, LIMD2, LIME1, LIMK1, LIMK2, LIMS1, LIMS2, LIN28A, LIN37, LIN52, LIN54,
LIN7B, LIN7C, LIN9, LINC02693, LINGO1, LINS1, LIPA, LIPE, LIPG, LIPH, LIPT1, LIPT2, LITAF, LIX1L, LLGL1, LLGL2, LLPH, LMAN1, LMAN1L, LMAN2, LMAN2L, LMBR1, LMBR1L, LMBRD1, LMBRD2,
LMCD1, LMF1, LMF2, LMLN, LMNA, LMNB1, LMNB2, LMNTD2, LMO2, LMO3, LMO4, LMO7, LMOD1, LMTK1, LMTK2, LMTK3, LMX1B, LNP1, LNPEP, LNPK, LNX1, LNX2, LOC102723971, LOC102724159, LOC102724594,
LOC112694756, LOC402624, LOC441493, LOC730098, LONP1, LONP2, LONRF1, LONRF2, LONRF3, LOX, LOXL2, LOXL3, LOXL4, LPAR1, LPAR2, LPAR3, LPAR5, LPCAT1, LPCAT2, LPCAT3, LPCAT4, LPGAT1, LPIN1, LPIN2, LPIN3,
LPP, LPXN, LRAT, LRATD1, LRATD2, LRBA, LRCH1, LRCH3, LRCH4, LRFN2, LRFN3, LRFN4, LRFN5, LRGUK, LRIF1, LRIG1, LRIG2, LRIG3, LRMDA, LRP1, LRP10, LRP11, LRP12, LRP2, LRP2BP,
LRP3, LRP4, LRP5, LRP5L, LRP6, LRP8, LRPAP1, LRPPRC, LRR1, LRRC1, LRRC14, LRRC14B, LRRC20, LRRC23, LRRC24, LRRC25, LRRC27, LRRC28, LRRC3, LRRC34, LRRC36, LRRC37A3, LRRC37B, LRRC38, LRRC4,
LRRC40, LRRC41, LRRC42, LRRC43, LRRC45, LRRC46, LRRC47, LRRC49, LRRC56, LRRC57, LRRC58, LRRC59, LRRC61, LRRC63, LRRC7, LRRC71, LRRC74B, LRRC75A, LRRC75B, LRRC8A, LRRC8B, LRRC8C, LRRC8D, LRRC8E, LRRC9,
LRRCC1, LRRD1, LRRFIP1, LRRFIP2, LRRIQ3, LRRK1, LRRK2, LRRN4, LRRTM3, LRSAM1, LRTM2, LRTOMT, LRWD1, LSG1, LSM1, LSM10, LSM11, LSM12, LSM14A, LSM14B, LSM2, LSM3, LSM4, LSM5, LSM6,
LSM7, LSM8, LSP1, LSR, LSS, LTA4H, LTAP1, LTB4R, LTB4R2, LTBP1, LTBP2, LTBP3, LTBP4, LTBR, LTK, LTN1, LTO1, LTV1, LUC7L, LUC7L2, LUC7L3, LURAP1, LURAP1L, LUZP1, LVRN,
LY6D, LY6E, LY6K, LY75, LY9, LYAR, LYL1, LYN, LYNX1, LYPD1, LYPD3, LYPD5, LYPD6, LYPD6B, LYPLA1, LYPLA2, LYPLAL1, LYRM1, LYRM2, LYRM4, LYRM7, LYRM9, LYSET, LYSMD1, LYSMD2,
LYSMD3, LYSMD4, LYST, LZIC, LZTFL1, LZTR1, LZTS1, LZTS2, LZTS3, M6PR, MAB21L3, MAB21L4, MACC1, MACF1, MACIR, MACO1, MACROD1, MACROD2, MACROH2A1, MACROH2A2, MAD1L1, MAD2L1, MAD2L1BP, MAD2L2, MADCAM1,
MADD, MAEA, MAEL, MAF, MAF1, MAFA, MAFB, MAFF, MAFG, MAFK, MAGEA1, MAGEA12, MAGEA4, MAGEB1, MAGEB2, MAGEC1, MAGEC2, MAGED1, MAGED2, MAGEE1, MAGEE2, MAGEF1, MAGEH1, MAGI1, MAGI2,
MAGI3, MAGIX, MAGOH, MAGOHB, MAGT1, MAIP1, MAJIN, MAK, MAK16, MAL2, MALL, MALRD1, MALSU1, MALT1, MAMDC4, MAML1, MAML2, MAML3, MAMLD1, MAMSTR, MAN1A1, MAN1A2, MAN1B1, MAN1C1, MAN2A1,
MAN2A2, MAN2B1, MAN2B2, MAN2C1, MANBA, MANBAL, MANEA, MANEAL, MANF, MANSC1, MAOA, MAOB, MAP1A, MAP1B, MAP1LC3A, MAP1LC3B, MAP1S, MAP2, MAP2K1, MAP2K2, MAP2K3, MAP2K4, MAP2K5, MAP2K6, MAP2K7,
MAP3K1, MAP3K10, MAP3K11, MAP3K12, MAP3K13, MAP3K14, MAP3K15, MAP3K19, MAP3K2, MAP3K20, MAP3K21, MAP3K3, MAP3K4, MAP3K5, MAP3K6, MAP3K7, MAP3K8, MAP3K9, MAP4, MAP4K1, MAP4K2, MAP4K3, MAP4K4, MAP4K5, MAP6D1,
MAP7, MAP7D1, MAP7D2, MAP7D3, MAP9, MAPDA, MAPK1, MAPK10, MAPK11, MAPK12, MAPK13, MAPK14, MAPK15, MAPK1IP1L, MAPK3, MAPK4, MAPK6, MAPK7, MAPK8, MAPK8IP1, MAPK8IP2, MAPK8IP3, MAPK9, MAPKAP1, MAPKAPK2,
MAPKAPK3, MAPKAPK5, MAPKBP1, MAPRE1, MAPRE2, MAPRE3, MAPT, MARCHF1, MARCHF10, MARCHF2, MARCHF3, MARCHF4, MARCHF5, MARCHF6, MARCHF7, MARCHF8, MARCHF9, MARCKS, MARCKSL1, MARF1, MARK1, MARK2, MARK3, MARK4, MARS1,
MARS2, MARVELD1, MARVELD2, MARVELD3, MASP2, MAST1, MAST2, MAST3, MAST4, MASTL, MAT1A, MAT2A, MAT2B, MATCAP1, MATCAP2, MATK, MATR3, MAU2, MAVS, MAX, MAZ, MB, MB21D2, MBD1, MBD2,
MBD3, MBD3L1, MBD4, MBD5, MBD6, MBIP, MBLAC1, MBLAC2, MBNL1, MBNL3, MBOAT1, MBOAT2, MBOAT7, MBP, MBTD1, MBTPS1, MC1R, MC4R, MC5R, MCAM, MCAT, MCC, MCCC1, MCCC2, MCCD1,
MCEE, MCF2L, MCF2L2, MCFD2, MCIDAS, MCL1, MCM10, MCM2, MCM3, MCM3AP, MCM4, MCM5, MCM6, MCM7, MCM8, MCM9, MCMBP, MCMDC2, MCOLN1, MCOLN2, MCOLN3, MCPH1, MCRIP1, MCRIP2, MCRS1,
MCTP1, MCTP2, MCTS1, MCU, MCUB, MCUR1, MDC1, MDFI, MDFIC, MDGA1, MDGA2, MDH1, MDH1B, MDH2, MDK, MDM2, MDM4, MDN1, MDP1, MDS2, ME1, ME2, MEA1, MEAF6, MEAK7,
MECOM, MECP2, MECR, MED1, MED10, MED11, MED12, MED12L, MED13, MED13L, MED14, MED15, MED16, MED17, MED18, MED19, MED20, MED21, MED22, MED23, MED24, MED25, MED26, MED27, MED28,
MED29, MED30, MED31, MED4, MED6, MED7, MED8, MED9, MEF2A, MEF2B, MEF2C, MEF2D, MEGF10, MEGF11, MEGF6, MEGF8, MEGF9, MEI1, MEIG1, MEIOB, MEIOC, MEIOSIN, MEIS1, MEIS2, MELK,
MELTF, MEMO1, MEN1, MEPCE, MERTK, MESD, MESP1, MEST, MET, METAP1, METAP1D, METAP2, METRN, METRNL, METTL1, METTL13, METTL14, METTL15, METTL16, METTL17, METTL18, METTL21A, METTL22, METTL23, METTL25,
METTL25B, METTL26, METTL27, METTL2A, METTL2B, METTL3, METTL4, METTL5, METTL8, METTL9, MEX3A, MEX3B, MEX3C, MEX3D, MFAP1, MFAP2, MFAP3, MFAP3L, MFF, MFGE8, MFHAS1, MFN1, MFN2, MFNG, MFSD1,
MFSD11, MFSD12, MFSD2A, MFSD2B, MFSD6, MFSD6L, MFSD8, MGA, MGAT1, MGAT2, MGAT3, MGAT4A, MGAT4B, MGAT5, MGAT5B, MGLL, MGME1, MGMT, MGRN1, MGST1, MGST3, MIA2, MIA3, MIB1, MIB2,
MICAL1, MICAL2, MICAL3, MICALL1, MICALL2, MICB, MICOS10, MICOS10-NBL1, MICOS13, MICU1, MICU2, MICU3, MID1, MID1IP1, MID2, MIDEAS, MIDN, MIEF1, MIEF2, MIEN1, MIER1, MIER2, MIER3, MIF, MIF4GD,
MIGA1, MIGA2, MIIP, MIMS1, MIMS2, MINDY1, MINDY2, MINDY4, MINK1, MINPP1, MIOS, MIP, MIPEP, MIPOL1, MIR1915HG, MIR9-1HG, MIS12, MIS18A, MIS18BP1, MISFA, MISP3, MITD1, MITF, MIX23, MIXL1,
MKI67, MKKS, MKLN1, MKNK1, MKNK2, MKRN1, MKRN2, MKRN2OS, MKRN3, MKS1, MLEC, MLF1, MLF2, MLH1, MLH3, MLIP, MLLT1, MLLT10, MLLT11, MLLT3, MLLT6, MLNR, MLPH, MLST8, MLX,
MLXIP, MLXIPL, MLYCD, MMAB, MMACHC, MMADHC, MMD, MMEL1, MMGT1, MMP11, MMP14, MMP15, MMP16, MMP17, MMP2, MMP23B, MMP24OS, MMP25, MMP28, MMP7, MMRN2, MMS19, MMS22L, MMUT, MN1,
MNAT1, MND1, MNMIP1, MNS1, MNT, MNX1, MOAP1, MOB1A, MOB3A, MOB3B, MOB3C, MOB4, MOCOS, MOCS1, MOCS2, MOGAT1, MOGAT3, MOGS, MOK, MON1A, MON1B, MON2, MORC1, MORC2, MORC3,
MORC4, MORF4L1, MORF4L2, MORN1, MORN2, MORN3, MORN4, MORN5, MOSMO, MOSPD1, MOSPD2, MOSPD3, MOV10L1, MPC1, MPC2, MPDU1, MPDZ, MPG, MPHOSPH10, MPHOSPH6, MPHOSPH8, MPHOSPH9, MPI, MPIG6B, MPLKIP,
MPND, MPP1, MPP2, MPP3, MPPE1, MPRIP, MPST, MPV17L, MPV17L2, MPZ, MPZL1, MPZL2, MPZL3, MRAP2, MRAS, MRC2, MRE11, MREG, MRFAP1, MRFAP1L1, MRGBP, MRGPRF, MRI1, MRM1, MRM2,
MRM3, MRNIP, MROH1, MROH2B, MROH5, MROH6, MROH8, MROH9, MRPL10, MRPL11, MRPL12, MRPL14, MRPL15, MRPL16, MRPL17, MRPL18, MRPL2, MRPL20, MRPL21, MRPL22, MRPL24, MRPL27, MRPL28, MRPL3, MRPL30,
MRPL32, MRPL33, MRPL34, MRPL36, MRPL37, MRPL38, MRPL39, MRPL4, MRPL40, MRPL41, MRPL42, MRPL43, MRPL44, MRPL45, MRPL46, MRPL47, MRPL48, MRPL49, MRPL50, MRPL51, MRPL52, MRPL53, MRPL54, MRPL55, MRPL57,
MRPL58, MRPL9, MRPS10, MRPS11, MRPS12, MRPS14, MRPS15, MRPS16, MRPS17, MRPS18A, MRPS18B, MRPS18C, MRPS2, MRPS21, MRPS23, MRPS24, MRPS25, MRPS26, MRPS27, MRPS28, MRPS30, MRPS31, MRPS33, MRPS34, MRPS35

Transcription factor: NRF1 (nuclear respiratory factor 1)
